SP8 (Sp8 transcription factor)
Homo sapiens, ChEA3, GTEx co-expression library

Content: the 300 genes whose expression follows the factor's most closely across GTEx samples

Co-expressed genes (300):
LINC01805, DSG1, DSC1, CLEC2A, GATA3, TINCR, KRT10, RNF227, WNT3, DEGS1, POF1B, TFAP2A, SPTSSB, COL7A1, DLX5, SERPINB7, POU2F3, ALOXE3, GJB4, CTNNBIP1, KRT1, SERPINA12, TUFT1, GRHL2, CDSN,
WNT7B, HS3ST6, ABCA12, LIPK, DSP, KLC3, ADGRF2P, PLA2G4F, LIPM, EFNA3, COL17A1, DMKN, ALOX12B, AADACL2, WFDC5, DSC3, LCE2B, LORICRIN, KRT80, NKPD1, BPIFC, EPHB6, CWH43, THEM5, LRP4-AS1,
TNFRSF19, SDR9C7, ELOVL4, TMEM45A, NIPAL4, IL37, KLRF2, CYP4F22, PKP1, EXPH5, LY6G6C, FLG, LINC02247, ACER1, LYPD5, KPLCE, FGF22, WNT16, KLK5, KCNK7, PERP, ANKRD35, KRTDAP, ADGRF4, CASP14,
LGALSL, UNC93A, TLCD3A, KPRP, LINC01254, SDR42E1, CAMSAP3, CDHR1, RAB40C, SBSN, SLC39A2, IFFO2, FLG2, RDH12, FOXN1, DLX3, SACK1B, ABHD12B, CASZ1, LGALS7, TP63, GJB3, C2CD4D, CLDN1, PSAPL1,
GAN, PARD6G, ASPRV1, ZNF750, IGFL3, GSDMA, IL20RA, DLK2, NLRP10, ACP3, KLK7, LCE1A, LINC00640, ACVR1B, ETV3, CD1A, KLF4, HOPX, LCE5A, LCE1C, IRF6, RNF39, LCE2C, TGM5, XKRX,
ZNF385A, LCE1B, TMEM254, TFAP2C, SERPINB5, SPPL3, RORA, IRX4, PLA2G4E, HR, WNT4, NDFIP2, TMPRSS13, IL36B, BLMH, LYPD6B, TET3, VANGL2, KREMEN2, HOXB13, KRT2, HOXC13-AS, LAMB4, SERPINB12, RAPGEFL1,
LINC01527, DCT, IDE, KRT14, KRT23, JUP, OVCH2, PCOTH, BNIPL, APCDD1, PNPLA1, SACK1C, FBXO27, SLC35F2, KLK2, TRIM29, FAM110A, CD207, SLC46A2, PPP1R13L, CCL27, NECTIN4, LCE4A, CDX4, TYR,
EEF2K, MYCL, TESK2, BCL11A, EPHB3, FBXW7, KLK3, SPTLC3, ACVR2A, MLANA, IGFL2, BICD2, IL36RN, LINC01550, SACK1G, CALML5, LCE6A, SAPCD1, KRT77, OR5P2, IL20RB, CARD14, SOX21, CAPNS2, ATP6V1C2,
LCE2D, LCE2A, TNS4, CERS3, SLC39A6, RDH11, UGT3A2, AHNAK2, POU3F1, NKX3-1, GAL3ST4, BAIAP2, LRIT2, GLB1L3, LCE1F, DEGS2, LINC00681, PLA2G2F, CENPP, CXADR, KLF5, IL36R, EPHX3, EDDM13, OR5P3,
SLC10A6, KLK4, SLC45A3, DGCR2, IL17RE, TRIM35, ACAD9, PGLYRP3, PLA2G4E-AS1, FGFR3, RAB27B, SYT8, IL38, TOP6BL, RDH13, NR1D1, SMAD5-AS1, C3orf52, ARHGEF5, SP6, PPP1R14C, RTN4RL1, PTPN13, TMEM86A, RALBP1,
TRPM1, RTL10, SUFU, EFNA4, RPS6KB2, STARD5, NTF4, C6orf15, BCL11B, PHLDB3, PKP3, LINC01229, FBXO28, INAVA, GJB5, ZNF57, LINC02067, TREX2, LAMTOR4, C5orf46, SLC30A4, ADCK2, RNF43, XCR1, CDC42BPG,
TRPV3, SGPL1, ANKK1, PGLYRP4, PAK6, ANO7, GPR87, LINC00511, KLK11, MLIP-IT1, ATP2C2, EGFR, SDC1, NIPAL1, CHP2, MCUR1, RARG, TMEM79, ATP2C2-AS1, ASCL2, CHRNA2, CARD18, PLCH2, CBLC, DAPL1
